L-tyrosine biosynthetic process
Xenopus tropicalis, Gene Ontology annotations

The chemical reactions and pathways resulting in the formation of tyrosine, an aromatic amino acid, 2-amino-3-(4-hydroxyphenyl)propanoic acid.

Identifier: GO:0006571
Synonyms: tyrosine anabolism; tyrosine biosynthesis; tyrosine formation; tyrosine synthesis
Parent terms: is a aromatic amino acid biosynthetic process; is a erythrose 4-phosphate/phosphoenolpyruvate family amino acid biosynthetic process
Aspect: biological process
Evidence codes: IBA biological aspect of ancestor

Genes annotated directly (1):
- pah (phenylalanine hydroxylase): involved in, IBA
